hindlimb musculature
Mus musculus, Alliance of Genome Resources curated wild-type expression

Identifier: EMAPA:32634
Parent terms: part of hindlimb; part of limb musculature
Child terms with annotated genes: hindlimb muscle (705)
Aspect: anatomical structure
Further genes annotated only to more specific terms: 648

Genes expressed here (98):
- Stim1 (stromal interaction molecule 1): (TS28, knock-in reporter) PMID:18488020; (TS28, immunohistochemistry) PMID:18488020
- Gas1 (growth arrest specific 1): (TS22, RNA in situ) PMID:11356029
- Myl3 (myosin, light polypeptide 3): (TS24, RNA in situ) PMID:8136524; (TS26, RNA in situ) PMID:8136524
- Limk1 (LIM domain kinase 1): (TS21, immunohistochemistry) PMID:21167960
- Cycs (cytochrome c, somatic): (TS28, RT-PCR) PMID:22351927
- Fscn1 (fascin actin-bundling protein 1): (TS24, RNA in situ) PMID:15465486
- Dio3 (deiodinase, iodothyronine type III): (TS24, RT-PCR) PMID:32878913
- Myod1 (myogenic differentiation 1): (TS21, immunohistochemistry) PMID:22076929; (TS21, immunohistochemistry) PMID:15183306; 6 more
- Dhfr (dihydrofolate reductase): (TS28, RNase protection) PMID:1989904
- Cav3 (caveolin 3): (TS24, immunohistochemistry) PMID:9662443
- Flnc (filamin C, gamma): (TS24, RNA in situ) PMID:10679933
- Rtl1 (retrotransposon Gaglike 1): (TS24, western) PMID:32878913; (TS26, RT-PCR) PMID:32878913; 3 more
- Adamts15 (ADAM metallopeptidase with thrombospondin type 1 motif 15): (TS23, immunohistochemistry) PMID:24220035
- Atp1a2 (ATPase, Na+/K+ transporting, alpha 2 polypeptide): (TS27, northern) PMID:12397396; (TS27, western) PMID:12397396; 4 more
- Neo1 (neogenin): (TS22, immunohistochemistry) PMID:16552762
- Stra6 (stimulated by retinoic acid gene 6): (TS21, RNA in situ) PMID:8792610
- Mirg (miRNA containing gene): (TS24, RT-PCR) PMID:32878913
- Slc40a1 (solute carrier family 40 (iron-regulated transporter), member 1): (TS21, RNA in situ) PMID:20589901
- Boc (BOC cell adhesion associated, oncogene regulated): (TS21, RNA in situ) PMID:11891987
- Pitx2 (paired-like homeodomain transcription factor 2): (TS21, knock-in reporter) PMID:17166778; (TS28, knock-in reporter) PMID:17166778; 1 more
- Cacna1g (calcium channel, voltage-dependent, T type, alpha 1G subunit): (TS23, RT-PCR) PMID:11897840; (TS27, RT-PCR) PMID:11897840; 4 more
- Gja1 (gap junction protein, alpha 1): (TS24, western) PMID:21272575
- Rian (RNA imprinted and accumulated in nucleus): (TS24, RT-PCR) PMID:32878913
- Atp1b1 (ATPase, Na+/K+ transporting, beta 1 polypeptide): (TS27, northern) PMID:12397396; (TS26, western) PMID:12397396; 4 more
- Myh4 (myosin, heavy polypeptide 4, skeletal muscle): (TS27, RNase protection) PMID:3829126; (TS25, RNase protection) PMID:3829126; 1 more
- Chrna1 (cholinergic receptor nicotinic alpha 1 subunit): (TS23, RT-PCR) PMID:11926244; (TS21, RT-PCR) PMID:11926244; 2 more
- Tdg (thymine DNA glycosylase): (TS22, RNA in situ) PMID:9794235
- Ankrd2 (ankyrin repeat domain 2): (TS21, RNA in situ) PMID:20589901
- F2rl1 (F2R like trypsin receptor 1): (TS28, immunohistochemistry) PMID:11082036; (TS25, immunohistochemistry) PMID:11082036
- Actc1 (actin, alpha, cardiac muscle 1): (TS21, RNA in situ) PMID:1794310; (TS24, RNA in situ) PMID:8136524; 2 more
- Myl1 (myosin, light polypeptide 1): (TS26, RNA in situ) PMID:8136524; (TS23, RNA in situ) PMID:8136524; 1 more
- Cdh15 (cadherin 15): (TS22, immunohistochemistry) PMID:9638336; (TS26, immunohistochemistry) PMID:7605754; 1 more
- Synm (synemin, intermediate filament protein): (TS25, immunohistochemistry) PMID:15265691; (TS27, immunohistochemistry) PMID:15265691; 2 more
- Cntfr (ciliary neurotrophic factor receptor): (TS24, RNA in situ) PMID:15683542
- Tead4 (TEA domain family member 4): (TS23, RNA in situ) PMID:8702974
- Cacna1h (calcium channel, voltage-dependent, T type, alpha 1H subunit): (TS23, RT-PCR) PMID:11897840; (TS28, RT-PCR) PMID:11897840; 4 more
- Ckm (creatine kinase, muscle): (TS26, RNA in situ) PMID:10417818; (TS24, RT-PCR) PMID:10417818; 4 more
- Zfp106 (zinc finger protein 106): (TS28, western) PMID:9507006
- Myh3 (myosin, heavy polypeptide 3, skeletal muscle, embryonic): (TS27, RNase protection) PMID:3829126; (TS26, RT-PCR) PMID:27899448; 2 more
- Ckb (creatine kinase, brain): (TS22, RT-PCR) PMID:10417818; (TS26, RNA in situ) PMID:10417818; 2 more
- Dmd (dystrophin, muscular dystrophy): (TS25, RNA in situ) PMID:1429837
- Cox4i2 (cytochrome c oxidase subunit 4I2): (TS28, RT-PCR) PMID:22351927
- Chrne (cholinergic receptor, nicotinic, epsilon polypeptide): (TS27, RT-PCR) PMID:11926244; (TS25, RT-PCR) PMID:11926244
- Myl4 (myosin, light polypeptide 4): (TS26, RNA in situ) PMID:8136524; (TS23, RNA in situ) PMID:8136524; 1 more
- Egln3 (egl-9 family hypoxia-inducible factor 3): (TS22, immunohistochemistry) PMID:10543731
- Utrn (utrophin): (TS26, immunohistochemistry) PMID:11312300
- Acta1 (actin alpha 1, skeletal muscle): (TS23, RNA in situ) PMID:8136524; (TS24, RNA in situ) PMID:8136524; 2 more
- Map4 (microtubule-associated protein 4): (TS28, western) PMID:8631255
- Gjd4 (gap junction protein, delta 4): (TS24, western) PMID:21272575; (TS27, RT-PCR) PMID:15466892; 2 more
- Id2 (inhibitor of DNA binding 2): (TS21, immunohistochemistry) PMID:20059953
- Cd44 (CD44 antigen): (TS28, RT-PCR) PMID:8702806
- Plp1 (proteolipid protein (myelin) 1): (TS21, immunohistochemistry) PMID:15139298
- Crlf1 (cytokine receptor-like factor 1): (TS24, RNA in situ) PMID:15683542
- Cox4i1 (cytochrome c oxidase subunit 4I1): (TS28, RT-PCR) PMID:22351927
- Myog (myogenin): (TS28, western) PMID:27899448; (TS27, western) PMID:27899448; 8 more
- Aldoa (aldolase A, fructose-bisphosphate): (TS26, RNase protection) PMID:1728594; (TS24, RNase protection) PMID:1728594; 3 more
- Myh1 (myosin, heavy polypeptide 1, skeletal muscle, adult): (TS22, immunohistochemistry) PMID:23868259
- Ndn (necdin, MAGE family member): (TS22, immunohistochemistry) PMID:15272023
- Stk40 (serine/threonine kinase 40): (TS28, western) PMID:27899448; (TS24, western) PMID:27899448; 2 more
- Hoxc11 (homeobox C11): (TS21, RNA in situ) PMID:9510030; (TS22, RNA in situ) PMID:9510030
- Rara (retinoic acid receptor, alpha): (TS22, RNA in situ) PMID:2556642; (TS21, RNA in situ) PMID:10842077
- Jup (junction plakoglobin): (TS26, immunohistochemistry) PMID:9638336; (TS22, immunohistochemistry) PMID:9638336; 1 more
- Cacna1s (calcium channel, voltage-dependent, L type, alpha 1S subunit): (TS26, northern) PMID:12397396; (TS28, western) PMID:12397396; 2 more
- Mtmr1 (myotubularin related protein 1): (TS25, RT-PCR) PMID:12217958; (TS21, RT-PCR) PMID:12217958; 1 more
- Ctnna1 (catenin alpha 1): (TS24, immunohistochemistry) PMID:9638336; (TS26, immunohistochemistry) PMID:9638336; 1 more
- Cox5a (cytochrome c oxidase subunit 5A): (TS28, RT-PCR) PMID:22351927
- Mef2c (myocyte enhancer factor 2C): (TS26, western) PMID:27899448; (TS28, western) PMID:27899448; 2 more
- Ldb3 (LIM domain binding 3): (TS24, northern) PMID:12499364; (TS24, RT-PCR) PMID:12499364
- Meg3 (maternally expressed 3): (TS24, RT-PCR) PMID:32878913; (TS22, RNA in situ) PMID:9626496
- Ryr1 (ryanodine receptor 1, skeletal muscle): (TS24, RNA in situ) PMID:9986730; (TS28, immunohistochemistry) PMID:18488020; 3 more
- Ctnnb1 (catenin beta 1): (TS24, immunohistochemistry) PMID:9638336; (TS22, immunohistochemistry) PMID:9638336; 1 more
- Clcf1 (cardiotrophin-like cytokine factor 1): (TS24, RNA in situ) PMID:15683542
- Hoxa13 (homeobox A13): (TS22, RNA in situ) PMID:20034107; (TS22, knock-in reporter) PMID:20034107
- Dlk1 (delta like non-canonical Notch ligand 1): (TS24, RT-PCR) PMID:32878913
- Chrng (cholinergic receptor, nicotinic, gamma polypeptide): (TS25, RT-PCR) PMID:11926244; (TS27, RT-PCR) PMID:11926244; 2 more
- Musk (muscle, skeletal, receptor tyrosine kinase): (TS26, immunohistochemistry) PMID:11312300
- Erbb4 (erb-b2 receptor tyrosine kinase 4): (TS26, immunohistochemistry) PMID:11312300
- Prox1 (prospero homeobox 1): (TS22, RNA in situ) PMID:7908825
- Maged1 (MAGE family member D1): (TS22, immunohistochemistry) PMID:15272023
- Des (desmin): (TS26, RT-PCR) PMID:27899448
- Myh8 (myosin, heavy polypeptide 8, skeletal muscle, perinatal): (TS23, RNA in situ) PMID:8136524; (TS28, RNase protection) PMID:3829126; 5 more
- Atp1a1 (ATPase, Na+/K+ transporting, alpha 1 polypeptide): (TS26, western) PMID:12397396; (TS28, western) PMID:12397396; 4 more
- Myf5 (myogenic factor 5): (TS28, knock-in reporter) PMID:8896984; (TS25, RNA in situ) PMID:8896984; 1 more
- Atp2a1 (ATPase, Ca++ transporting, cardiac muscle, fast twitch 1): (TS26, western) PMID:9384575; (TS27, western) PMID:9384575; 1 more
- Itga6 (integrin alpha 6): (TS22, immunohistochemistry) PMID:15739233
- Ntf3 (neurotrophin 3): (TS21, RNA in situ) PMID:8764654; (TS23, RNA in situ) PMID:8764654
- Eno3 (enolase 3, beta muscle): (TS25, RNA in situ) PMID:1525038; (TS26, RNA in situ) PMID:1525038; 3 more
- Ache (acetylcholinesterase): (TS26, immunohistochemistry) PMID:11312300
- Barx2 (BarH-like homeobox 2): (TS21, immunohistochemistry) PMID:22076929
- Rapsn (receptor-associated protein of the synapse): (TS26, immunohistochemistry) PMID:11312300
- Ryr3 (ryanodine receptor 3): (TS28, western) PMID:9384575; (TS26, western) PMID:9384575; 1 more
- Penk (preproenkephalin): (TS21, RNA in situ) PMID:20589901
- Pitrm1 (pitrilysin metallepetidase 1): (TS28, RT-PCR) PMID:19877269
- Atp1b2 (ATPase, Na+/K+ transporting, beta 2 polypeptide): (TS27, northern) PMID:12397396; (TS28, northern) PMID:12397396; 2 more
- Cib2 (calcium and integrin binding family member 2): (TS28, northern) PMID:18611855; (TS28, western) PMID:18611855
- Myh2 (myosin, heavy polypeptide 2, skeletal muscle, adult): (TS22, immunohistochemistry) PMID:23868259
- Sgca (sarcoglycan, alpha (dystrophin-associated glycoprotein)): (TS22, immunohistochemistry) PMID:9196068
- P2ry6 (pyrimidinergic receptor P2Y, G-protein coupled, 6): (TS27, immunohistochemistry) PMID:21413988; (TS23, immunohistochemistry) PMID:21413988; 2 more
